# Abnormality of the bladder

Organism: Homo sapiens
Source: DisGeNET, all sources
Class: Finding

Score 0.1 to 0.3 (9):
CCND1, FUS, KRAS, MYLK, SIGMAR1, ERLIN2, LMOD1, ALS2, SPG11

UMLS: C0149632
